Bed nuclei of the stria terminalis, anterior division
Mus musculus (genes given as human orthologs), Harmonizome dataset Allen Brain Atlas Adult Mouse Brain Tissue Gene Expression Profiles

Set type: tissue
Association: gene-tissue associations by differential expression of gene across tissues
Measurement: gene expression by in situ hybridization

High expression (483):
ZNF667, RGS9BP, IL36R, SLC40A1, ZBTB14, PTCHD3, TFAP2E, SELENBP1, CCNA2, OR51A7, CA1, ZC3H12D, NT5C1B, APOBEC4, DLX6, SRSF7, TXNDC2, IL36A, AUNIP, SEMA4D, POLR3B, TEX56P, ITPRIP, PIERCE2, MB,
S100A6, SLC28A3, ALOX15, COP1, NUP205, TRIM55, HTR7, MYO1A, TMED1, UPK3BL1, SACK1B, EBNA1BP2, MSRB3, PEX7, ZSWIM5, DZIP1L, PDE1C, ZFP64, GTF3A, DENND6A, BICDL2, TIFA, DOCK2, PHKA1, CENPH,
ZNF287, SYT6, MED16, RGS20, FMO5, SH3GL3, LOC101929469, TP73, TRIM59, ZNF655, DBR1, RGS2, DOCK10, ALDH1B1, RBBP9, ECEL1, CLCF1, SRD5A2, TAC3, ATXN1, BUB1B, NR2E1, PTBP3, BCAP29, PDE11A,
LMLN, CAPN6, RPS6KA2, RMDN1, TMEM86A, LENG9, FGF6, OSCP1, CATSPER3, PHC1, FREY1, FAM227B, PCNA, CD209, RNPEP, NPEPL1, ANKRD45, CCNB3, TAB3, PDYN, JMY, OR51F2, KCNJ2, SNX31, STK26,
RBM12, MSX2, CASP6, FGFRL1, SYCE1, CA13, RFC2, ERGIC2, MAGOHB, TSC2, CHRNA10, GNB4, CHRNA2, ARHGAP23, EXOSC6, ABCD1, NLRC5, GPR22, PHC3, FANCL, KLHL7, NPY2R, PCDH11X, RXFP2, ZNF250,
TENT2, NASP, GP1BB, CD79B, TECRL, KAT14, SNX8, SPG21, PLCD3, CD300LG, S1PR3, XPA, RPS6KA4, RIC8B, CRABP1, USP12, SOFU1, PABPC4L, MSL3, RRM2, PDS5B, GPR19, WDCP, RBM27, TIAL1,
HSF2BP, WFS1, ZFYVE21, GLT6D1, HNRNPH3, GOLGA7, LTO1, MOB1A, CSMD3, LPCAT1, USP39, HEATR3, GPC3, KLHL29, PCDH8, IFI44L, CPSF4, SLA2, XPO1, SESN3, PCCA, ZNF189, GNAL, HEXB, GNAI2,
GRHPR, A1BG, SEC61A2, GRID1, ENTPD1, ZNF280C, LHX6, SPATA19, EZR, CEACAM20, CYP17A1, DRD1, TBXA2R, SCN5A, FYB2, POU3F2, CACNA2D3, CFAP126, TEX47, FPGS, CHMP1B, SLC30A5, SIM2, KLHL5, TOMM70,
LHFPL4, PROM1, DICER1, CRH, PPP1R2, CADM1, INTS14, ADORA2A, WDR11, WNT3A, ASB7, GPR83, SETD1A, FAM120C, FOXM1, CHRNG, BCL11B, WFDC9, ALK, THBS3, PDGFRA, E2F5, HMGXB3, METTL1, AKAP1,
C5AR2, ZMYM6, GABRG1, C1QA, RING1, SYDE2, CHUK, ANKRD1, TBC1D16, IFT74, KCTD11, BRME1, CNTNAP2, MEST, DNAJC13, TAF1A, TAL2, SLC39A2, CDC42EP3, FUT2, AMN, AGER, TNFSF18, ZSCAN20, ANTXR1,
RINL, SF3B1, GPRASP3, SLC12A1, FOXS1, ZNF773, HIRIP3, AKAP8L, TXNDC16, NTS, GAD2, GTSF1L, TCF21, ASCL1, METTL9, POLD1, GPR6, SNAI3, LRIF1, C1QC, EED, FANCD2OS, BCCIP, CDC27, FAM53A,
PDE10A, MAK16, HMBS, FOXF1, ARMC12, CDK4, LTA4H, CEP170, GUCY2D, TMPRSS7, ZMYM5, DCHS1, TACR1, PNOC, SPOCK3, POU3F4, TCF3, MAN1A1, TMEFF2, DCX, IRF8, ADISSP, HMGB4, LOC728392, RUBCN,
DOCK6, GPR17, RAB31, COL6A1, C11orf52, SLC43A3, ADCY5, TMEM131L, MIEF2, NCAPG2, GRM7, RALBP1, SNX18, TLR8, SYT10, TRAIP, ADAMTS18, SERPINA9, PPAN, BLCAP, TOX4, CCL17, BTG4, DSCAM, OPN4,
NPHP1, LONRF3, RGS9, RPS6KA5, DDX52, ZNF217, ITGB1BP1, MCCC2, SPINDOC, YLPM1, HSBP1, ALDH3A1, CA11, IL1B, RXFP3, SYTL5, TRPC4, CD22, IFT70B, CXCR4, OTOF, ABCC6, RASD2, TICAM1, SBF2,
PLA2G4F, HDGFL3, MRGPRD, CHMP6, CNGA1, P3H3, MARCHF7, RNASET2, EPHX2, NETO1, ADAMTS5, REM2, NEMP2, UCN3, BANF2, CEP162, HAP1, SEC31B, GPR88, SOX4, NHEJ1, PEG10, DRD2, LYPD3, SH2D5,
SPIDR, FGFBP1, EEIG1, ADH5, PENK, AR, ALG10, GALR2, OPRK1, MOXD1, GADL1, PPP1R26, AP4M1, P2RY2, CES3, CCNL1, CASD1, NUP160, GPRIN3, ZNF205, SORCS3, NPL, RBM28, VN1R4, EBF2,
DDB2, SRSF1, USP11, TMEM215, SLC32A1, ZSWIM6, NSG2, MAP2K3, PLA2G3, CEP89, NENF, ZAN, POPDC3, PIANP, FAM110A, ESR1, CNOT10, SPATA16, SEMA3C, PALS2, CPNE3, U2SURP, RTL1, TIGD3, PRF1,
TBL3, KCNA5, NLRP9, BPI, CEP68, FAM221B, HTR1B, COQ8B, CDC14A, SERTAD4, PEX12, TRPM5, FAM114A2, VAMP2, ERLIN1, GAL3ST2, PUS7, NRP1, CAPS2, TAS2R41, KLHL21, TMPRSS3, TXNDC5, SMARCA1, SLC45A2,
SHKBP1, DCLRE1C, LRRC52, LRRC10, EEF1B2, GALR1, ZBTB20, NFATC3, GPANK1, FCN1, PTPN5, GDPD3, CD300C, CIRSR, FFAR3, TSPO, PRDM1, FUBP1, PGR, MINDY4, PRLHR, DPY19L3, CENPM, ZNF383, NEDD9,
ANKRD27, CSPG4, ZNF502, CDCA4, CEBPA, PGRMC1, MRM2, TEX46

Low expression (445):
C2orf76, SH3TC1, GLRX2, RTN4RL2, PRSS38, ZFP69, MED22, MANBA, NAA20, ZRANB3, H2BC7, SLAMF9, ADAM2, KLF11, MORN5, STAP2, TAS1R2, ABHD16B, PTGIS, YAE1, ENDOV, CRISP1, TMEM221, FGF5, OTC,
NINL, RAB2B, RAB11A, PRKAA2, MRPL11, OR13D1, CKMT2, NOL10, KLHL27, GJA8, ADAMTSL4, FOXI1, RNF185, ACSS3, ZSCAN30, RB1CC1, CDON, CWF19L2, ZG16, KLHL42, RHOH, CASP8AP2, PADI1, NUFIP2, PIN1,
CRYGB, NUP54, FRMPD1, GPR119, MYH3, CD164L2, EPG5, PLPPR1, MYADM, ELOVL2, C1R, LSMEM1, KCNU1, PRDX4, PIGX, ALG1, PLA2G2D, B3GALT4, PDE6C, EML4, STK3, IRGM, MSANTD1, FMO4, KIAA0825,
CIITA, SLC30A3, LRIT1, COQ6, TBC1D12, SMYD4, TADA1, DUOXA2, NLRP12, SPATA20, GNPTAB, RBBP4, KDM8, SIAH3, VNN1, ZNF567, GINS4, SLC43A1, NFIB, GATA6, BRSK2, KRTAP15-1, TMEM52B, LMAN2, CXXC5,
PSMC3, TMED6, IL11RA, OSGEPL1, GZMH, HECW1, RUSC2, NUAK2, GPAT2, TRAF3IP3, ZNF691, OOSP2, MAFG, RNF41, TANC1, HSD17B14, TDRD9, TPH1, FBXO40, NKPD1, ELP4, ASB12, SLC22A16, ZC3HAV1L, SPATA4,
RHOJ, AGXT2, RHOC, SHOX2, VGLL4, SLC25A46, KCNE2, CASQ1, NEK3, OSTN, FUNDC1, CASP14, PDHX, TTBK1, SLC25A20, CLTRN, GRAP2, SNAP23, TG, FBXL15, DNASE1L1, PSMD2, MRRF, NCF1, KCNJ3,
C8B, TMEM9B, CSHL1, USP51, MCM9, DCAF4, GAS1, MAPK13, PAFAH2, NUFIP1, SEC23A, NRN1, CLEC12B, STARD13, GALE, MCEMP1, GTPBP3, APBA1, GLI2, VSIG10, AGTPBP1, DVL3, TCIM, FAM234A, MYOM2,
OR52L1, CSNK1G3, OTOP2, TEX261, MTCH2, RAB43, SLC38A12, ENO1, GALNT9, ZNF780B, KPNA1, ARSA, FBLN7, EIF1AY, JHY, ZNF420, C5AR1, TMIGD1, ERI1, FZD9, MINDY3, DCAF5, MAD2L1BP, UBQLN3, TMTC3,
ZNF175, B3GNT4, SLC20A1, TMEM184C, ZC3H8, OVCH2, TMEM60, PUS10, MBD1, PPM1B, GLE1, CENPQ, GK5, USP36, OLFM1, RTP2, TESPA1, LCP2, UBXN1, CLEC4F, COQ9, NOP53, LRRC57, DAB2IP, PGS1,
TARM1, ATL3, FCRL1, KIF13B, ADAMTS19, MYF5, B3GNT7, GPR18, TMEM208, WIZ, PELI2, CARD9, DRG2, TCAF2, TADA2A, ZFAND4, MIDEAS, CFAP119, PLEK2, ST3GAL3, ARL11, ARMC3, LOC102723903, LPAR3, SUCNR1,
MREG, PPM1L, APLNR, SLC25A5, GNA13, BCDIN3D, TELO2, NYAP2, TERB2, PPARG, IL24, FOXO4, SACK1H, TMEM87A, HPGD, FTH1, UBE2F, EIF2B4, VMP1, CCDC13, ITGA7, MLXIPL, ARHGAP9, VPS18, CD40LG,
ARHGAP15, FAAP24, KRT25, KATNB1, NLRP2, IFNGR2, MINPP1, SNX12, C18orf54, RIMS1, RGSL1, NTNG2, KRT73, SMC2, TMEM232, SMG6, ADPRHL1, MARVELD3, CD34, SCN1B, MRPL47, SNX11, COL5A3, ELOC, KLC2,
CIB3, SLC5A6, B3GAT3, WDR25, STK35, OXLD1, PFN1, ZNF608, TMEM217, MEPE, NR1D1, PP2D1, CBLIF, MCOLN2, KYAT3, TERB1, CABP2, USP18, STMND1, GLRX3, UTP14A, SH3GL2, PCDHB16, COX6B1, CDC42BPG,
HOXC4, GLIS3, UTP3, FSIP1, IDI1, POLR1C, ZNF639, YTHDF1, KANK2, SOCS4, SPTB, CSTA, HSH2D, CDK16, CBX8, CXCR2, SIGLEC9, ICAM4, PSMB3, ZUP1, TSLIG1, CEP43, CISD1, GRSF1, C1orf56,
SWSAP1, HDHD3, ATP9B, SPATA2, CSNK2B, ANAPC13, INPP4A, PDGFA, HEMK1, JAGN1, CHST6, ATP6V1G1, RABL3, RTN4R, MAP2K2, GOLPH3, CD19, ARAP1, TXLNA, ZMAT3, EHMT2, ABHD6, METTL15, TDP2, WARS1,
SULT6B1, AHNAK2, IKBKB, C12orf42, VPS13A, NOP10, GDF11, SLU7, DHPS, TRAM2, GINS3, TMEM165, LRIG2, PKLR, IP6K3, MFSD6, SCEL, MROH6, ASF1A, MARCHF1, DMRTC2, THAP1, IRF9, BLM, PRELP,
OR3A3, LIM2, TTLL7, ZNF559-ZNF177, TMEM150C, SPOPL, TBX10, LARP6, ANKMY1, MTF1, ZNF438, PIGG, IQCK, CRACR2B, GLMP, CPN2, PARP14, SPACA9, BCHE, CSTF1, GRAMD2A, GLB1, ALLC, DKKL1, UMOD,
SPRY1, SNAP91, PCDHA13, PLAAT3, ITIH4, SLC9A4, CEP57, CCDC126, SLC35F6, C11orf97, TMF1, MYBPC1, TP53INP2, GSTM4, HMCN1, NPNT, TLE3, ZNF471, MRPS24, CBLN3
